TMPRSS11D (Homo sapiens): relations recorded in curated interaction databases

TMPRSS11D interacts with ACE2 (IntAct/BioGRID) [PMID 21068237, 21994442]; FNDC5 (BioGRID) [PMID 33961781]; MST1 (IntAct) [PMID 22245154]; SGTA (IntAct/BioGRID) [PMID 32296183]; SRRT (BioGRID) [PMID 33961781].